GO Biological Process GeneRIF
Organism: Drosophila melanogaster
Source: FlyEnrichr
Each entry lists genes linked to the term through PubMed papers that mention both.

tsg, sog, dpp, Rme-8, tld (positive regulation of metallopeptidase activity (GO:1905050))
Him, Mef2, Doc3, Doc2, Doc1 (positive regulation of myoblast differentiation (GO:0045663))
192347, EcR, BEAF-32, TBPH, TrpA1 (positive regulation of neuron apoptotic process (GO:0043525))
tkv, CrebA, Nlg4, 43510, Atpalpha (positive regulation of neuron remodeling (GO:1904801))
192347, Buffy, DptA, PGRP-LC, dom, mTor (positive regulation of phagocytosis (GO:0050766))
192347, l(2)gl, Rab5, Buffy, PIP4K, ninaE, Pi3K92E, mTor (positive regulation of phosphatidylinositol biosynthetic process (GO:0010513))
B-H2, B-H1, Nf-YB, BEAF-32, Debcl (positive regulation of photoreceptor cell differentiation (GO:0046534))
par-6, gogo, CycG, mts, aPKC (positive regulation of protein dephosphorylation (GO:0035307))
smo, Rab5, dpp, tkv, hh, ci, scrib, aPKC (positive regulation of protein localization to cell surface (GO:2000010))
dsh, l(2)gl, Myo61F, Tl, fz, Abl (positive regulation of protein localization to membrane (GO:1905477))
dsh, l(2)gl, Myo61F, fz, Abl (positive regulation of protein localization to plasma membrane (GO:1903078))
CkIIbeta, smo, hh, ci, CkIIalpha (positive regulation of protein serine/threonine kinase activity (GO:0071902))
N, dsh, E(spl)m8-HLH, spen, fz, Abl (positive regulation of protein tyrosine kinase activity (GO:0061098))
lz, CoRest, dap, Mlf, Skp2 (positive regulation of proteolysis (GO:0045862))
N, Su(H), Rbfox1, mirr, cic (positive regulation of reproductive process (GO:2000243))
CkIIbeta, cos, aPKC, CkIIalpha, ci, smo, hh (positive regulation of smoothened signaling pathway (GO:0045880))
249869, fu, dpp, wg, jumu, ey (positive regulation of stem cell proliferation (GO:2000648))
hiw, tkv, Mob2, CrebA, Nlg4, 43510 (positive regulation of synaptic growth at neuromuscular junction (GO:0045887))
192347, LIMK1, hiw, tkv, Npc1a, Nlg4, mGluR (positive regulation of synaptic transmission (GO:0050806))
192347, 3771828, Nelf-E, CycT, pho, Spt5 (positive regulation of transcription by RNA polymerase II (GO:0045944))
smo, Rab5, dpp, tkv, hh, ci, scrib, aPKC (positive regulation of transcription by transcription factor localization (GO:0061586))
norpA, SPR, Prp40, eya, ken, SP (post-mating behavior (GO:0045297))
Neto, Akt, Ten-a, Ten-m (postsynaptic membrane organization (GO:0001941))
qvr, Wnk, Irk1, Irk2, fray, SERCA, Ncc69 (potassium ion transport (GO:0006813))
192347, fs(1)Yb, piwi, zuc, CG12744, TBPH, rhi, armi (pre-mRNA catabolic process (GO:1990261))
su(f), cuff, FLASH, Sym, Cpsf73, Cpsf100 (pre-mRNA cleavage required for polyadenylation (GO:0098789))
lncRNA:let7C, mir-7, Dcr-2, Rm62, Dcr-1, SmD1, loqs, Tailor (pre-miRNA processing (GO:0031054))
192347, Ucp4C, salr, dve, mirr, Ino80, Dop1R2, Drice (prepupal development (GO:0035210))
Bsg, Rab2, Rab3, alphaSnap, comt, Ten-a, Ten-m (presynaptic membrane organization (GO:0097090))
AGO3, piwi, aub, Hen1, csul (primary miRNA methylation (GO:1990744))
lncRNA:let7C, mir-7, Dcr-2, Rm62, Dcr-1, SmD1, loqs, Tailor (primary miRNA processing (GO:0031053))
lncRNA:let7C, Asx, 44386, ix, dsx (primary sex determination (GO:0007538))
Trf2, vis, achi, Nxt1, Pc, Cog7, chb (primary spermatocyte growth (GO:0007285))
AGO3, piwi, aub, vvl, kni, Pc, Cbp80 (production of siRNA involved in RNA interference (GO:0030422))
Desat1, slgA, trpl, Dro, sals, Rbp, Aplip1 (proline biosynthetic process (GO:0006561))
Desat1, slgA, trpl, Dro, sals, Rbp, Aplip1 (proline catabolic process (GO:0006562))
Desat1, slgA, trpl, Dro, sals, Rbp, Aplip1 (proline metabolic process (GO:0006560))
Tmc, Piezo, Trpgamma, stum, TrpA1, sr, nompC (proprioception (GO:0019230))
Nek2, dsh, toc, ref(2)P, cid, Axn, Apc (proteasome localization (GO:0031144))
smo, wol, Pngl, alpha-Man-IIa, chp (protein N-linked glycosylation (GO:0006487))
